Organism: Homo sapiens
Source: ChEA3 tissue library, lung
Content: genes co-expressed with the factor in samples of this tissue

Co-expressed genes (300):
PLPPR5, NPS, GAGE2E, PHOX2B, NEUROG1, DCT, PDC, IMPG2, ATOH7, TLX2, MAGEA5P, ASS1P11, GAGE12J, RHOXF2, H2AB3, NKX2-6, RBP3, MYH6, H2AB2, NEFM, PAGE1, OTX2, RP11-261B23.1, INSM2, CTD-2085J24.5,
UBTFL2, RTN1, TDRD12, SALL3, RFLNA, PASD1, AMER2, UBE2SP1, RP11-424C20.2, AC254952.1, MAB21L1, RP11-846F4.14, CAMKV, AGL, POU3F4, CTC-360G5.8, SMG9, GAP43, RXRG, MAGEA4, CDC20P1, SYP, HNRNPA1P13, ELOBP2, GNB3,
ARHGAP36, EPHA8, HNRNPUL1, PKN3, MDC1, ADAM11, HMGN2P6, RP13-1032I1.10, RGS9BP, CITED1, ATP1A3, PRDM13, LHX2, HNRNPUP1, PHC1P1, CTAG1B, MAGEA12, NKX2-4, TUBA3C, NOC2LP1, RNASEH1P1, RP11-408E5.4, KIRREL2, GAGE2A, MAGEA11,
HMGN2P3, CSAG1, FOXG1, JADE2, PLA2G12B, CARTPT, FBL, CTAG1A, AK4P3, CDHR1, LDHAL6FP, LHFPL4, LY6H, CTD-2012B7.1, RHBDL3, VGF, MCM7, NSG2, UBTFL1, RP11-805F19.4, PAF1, WDR62, FOXD1, STMN2, RP11-566K19.5,
C1QL4, KIF26A, MED15P4, BHLHE22, NRG2, NKX3-2, PHF21B, CHAF1A, RHOXF2B, DRAP1, MAGEA2, SUPT5H, MAGEA6, ERCC2, RP11-483E23.4, CSAG4, ANP32CP, TOMM40, HOXC8, SH3GL2, SOHLH2, LMNB2, SLC10A4, CBLN1, RP11-402P6.9,
CELF3, IGSF11, CSAG3, TUBB, CACNG5, AC096949.1, GAGE12F, GAGE12G, HNRNPA1L3, HPCA, OLFM3, SGTA, CNTFR, UBE2SP2, CTB-50L17.10, CTD-2269E23.2, TMEM74, RP11-433A19.2, GLDC, FOXM1, PPP1R14BP3, RP3-437C15.1, CCDC92B, NBPF6, RP11-366M4.14,
RP11-1012A1.7, GAGE10, GRAMD4P8, RP11-834C11.12, GPRIN1, MMD2, TPTE, CCDC144NL, ZC3H18, CCDC177, INA, EEF1GP1, NME1-NME2, GAGE1, BEX1, ARMC6, ESPL1, AC104534.3, XPO5, EEF2, DNMT3L, TCOF1, DHX16, FGD1, RPRM,
AXL, RIPPLY2, RPRML, UBTFL7, TAF6, GDF1, NF1P8, POM121, MGAT2P1, CABP2, CDC25A, DACH2, NEFH, HIRA, RPS10-NUDT3, MAGEA10, NUDT11, SAMD4B, KMT2B, KIAA1549L, SART1, SEZ6L, CATSPERQ, RBM10, POLR1G,
SMPD4, PSMD8, HNRNPA1, CHERP, NAP1L1P1, SMC1A, MTCL3, SLC26A10P, AC243790.1, NCAPD2, GS1-600G8.4, ZBTB12, PTMS, TXNRD3, ATP5MF-PTCD1, KIF4A, CSAG2, DPF1, XRCC3, NSD2, CAMK2N2, NALF2, MAGEA3, TYMS, CIZ1,
ODF2, DDN, NOC2L, DCAF15, SCRT1, NUP188, HCFC1, ELFN1, NTN3, RP11-530A18.1, SAMD1, XRCC1, TCF3, RASGEF1C, ENO1P4, IGF2BP1, KIF18B, DSCR4, FOSL1, TMEM201, NONO, SLC35F4, PLK1, NKAIN1, SRCAP,
GSK3A, CARMIL3, RP11-49E18.1, ERF, SLC38A5, SH2D5, KCNC1, PHC1, AC016831.6, YBX2, UNC5A, DMWD, MARCHF4, RP11-101E3.5, SYN2, CERS1, ASIP, ATAD3A, SYCE1, UHRF1, SMARCD1, PAK4, HOXA7, PWP2, PRR22,
UBA2, LIN28B, ABCF1, FTLP12, SMARCB1, COX6A1P2, RP11-411B10.5, SLC8A2, LETM1, MCM2, AMDHD1, AC002310.11, CAD, SCG3, POM121C, RUMY2, CTD-2054N24.1, TACC3, PHF19, OTOP3, AC104131.1, HPDL, CKMT1B, DNMT1, MAGEA2B

Transcription factor: BARHL2 (BarH like homeobox 2)
